pulmonary emphysema
Homo sapiens, Rat Genome Database disease ontology annotations

A chronic obstructive pulmonary disease that is characterized by permanent enlargement of air spaces distal to the terminal bronchioles and the destruction of the alveolar walls.

Identifier: DOID:9675
Synonyms: Centriacinar Emphysema; centriacinar emphysemas; Centrilobular Emphysema; centrilobular emphysemas; Focal Emphysema; focal emphysemas
Parent terms: is a chronic obstructive pulmonary disease; is a Emphysema
Child terms with annotated genes: centrilobular emphysema (1)
Evidence codes: EXP inferred from experiment; IAGP association of genotype and phenotype; IDA direct assay; IEP expression pattern; IMP mutant phenotype; ISO sequence orthology; ISS sequence or structural similarity

Genes annotated directly (63):
- SFTPC (surfactant protein C): susceptibility, IAGP PMID:18038590
- CHI3L1 (chitinase 3 like 1): ISO PMID:20656949
- IL13 (interleukin 13): ISO PMID:11067861
- CXCL10 (C-X-C motif chemokine ligand 10): IEP PMID:15526056
- MMP12 (matrix metallopeptidase 12): EXP from CTD PMID:12634787
- IL33R (interleukin 33 receptor): treatment, ISO PMID:30952808
- SCNN1B (sodium channel epithelial 1 subunit beta): EXP from CTD PMID:27982104
- HMOX1 (heme oxygenase 1): EXP from CTD PMID:10631150 | susceptibility, IAGP PMID:10631150
- NOS3 (nitric oxide synthase 3): ISO PMID:20956973
- GCLC (glutamate-cysteine ligase catalytic subunit): ISO PMID:19879314
- NOS2 (nitric oxide synthase 2): ISO PMID:20472710; ISO PMID:20956973; ISO PMID:22000010
- TNF (tumor necrosis factor): EXP from CTD PMID:25106431
- GSTM3 (glutathione S-transferase mu 3): IEP PMID:19723343
- CCL11 (C-C motif chemokine ligand 11): disease progression, IEP PMID:17983873
- EGR1 (early growth response 1): IEP PMID:11021835; ISO PMID:16601242 | resistance, ISO PMID:18830406
- ELANE (elastase, neutrophil expressed): ISO PMID:12186827
- CX3CL1 (C-X3-C motif chemokine ligand 1): ISO PMID:18772344
- CXCL3 (C-X-C motif chemokine ligand 3): ISO PMID:17023518
- CXCL1 (C-X-C motif chemokine ligand 1): ISO PMID:17023518
- KEAP1 (kelch like ECH associated protein 1): IEP PMID:18559366 | onset, ISO PMID:19520915
- EPHX1 (epoxide hydrolase 1): EXP from CTD PMID:9288046; IAGP PMID:12579334; IAGP PMID:20525719 | susceptibility, IAGP PMID:9288046
- NQO1 (NAD(P)H quinone dehydrogenase 1): IEP PMID:18559366
- PPARGC1A (PPARG coactivator 1 alpha): ISO PMID:23144332
- NFKBIA (NFKB inhibitor alpha): treatment, ISO PMID:20472710
- PGF (placental growth factor): ISO PMID:17023518
- IL17RA (interleukin 17 receptor A): ISO PMID:21647421
- MMP1 (matrix metallopeptidase 1): IAGP PMID:17363767
- EDNRA (endothelin receptor type A): ISO PMID:19897563
- NFE2L2 (NFE2 like bZIP transcription factor 2): IEP PMID:18559366
- TLR2 (toll like receptor 2): ISO PMID:18399852
- PTGER2 (prostaglandin E receptor 2): treatment, ISO PMID:19765669
- HHIP (hedgehog interacting protein): ISO PMID:25763110
- CXCL9 (C-X-C motif chemokine ligand 9): IEP PMID:15526056
- GSTM1 (glutathione S-transferase mu 1): susceptibility, IAGP PMID:20495862
- ALB (albumin): IEP PMID:24365562
- ADIPOQ (adiponectin, C1Q and collagen domain containing): ISO PMID:20935231
- CSF3 (colony stimulating factor 3): treatment, IDA PMID:19537526
- MMP2 (matrix metallopeptidase 2): EXP from CTD PMID:25106431; ISO PMID:19897563
- IL18 (interleukin 18): ISO PMID:17400729; ISO PMID:23392573
- TACR1 (tachykinin receptor 1): ISO PMID:19445658
- ELN (elastin): EXP from CTD PMID:25106431
- PTGS2 (prostaglandin-endoperoxide synthase 2): ISO PMID:20472710
- CCL2 (C-C motif chemokine ligand 2): disease progression, IEP PMID:20966041
- CXCL5 (C-X-C motif chemokine ligand 5): ISO PMID:17023518
- CTSS (cathepsin S): severity, IEP PMID:27994288
- INS (insulin): treatment, IDA PMID:21950537
- DEFB1 (defensin beta 1): ISO PMID:18699806
- CXCL6 (C-X-C motif chemokine ligand 6): ISO PMID:17023518
- ITGB6 (integrin subunit beta 6): EXP from CTD PMID:12634787; ISO PMID:12634787; ISS from MouseDO
- CST3 (cystatin C): severity, IEP PMID:27994288
- SERPINA1 (serpin family A member 1): EXP from CTD PMID:3485249; IAGP PMID:21030517; IDA PMID:19941265
- AGER (advanced glycosylation end-product specific receptor): EXP from CTD PMID:30659203
- FGA (fibrinogen alpha chain): ISO PMID:20949089
- CYP2A6 (cytochrome P450 family 2 subfamily A member 6): EXP from CTD PMID:12832682
- HDAC2 (histone deacetylase 2): ISO PMID:24040961 | treatment, ISO PMID:23326540
- TLR4 (toll like receptor 4): ISO PMID:17053835; ISS from MouseDO
- TGFB1 (transforming growth factor beta 1): EXP from CTD PMID:12634787 | severity, IAGP PMID:18670143
- CCR5 (C-C motif chemokine receptor 5): IEP PMID:15526056; ISO PMID:16284650; ISO PMID:17883726
- SMPD3 (sphingomyelin phosphodiesterase 3): IEP PMID:20448054
- GSTP1 (glutathione S-transferase pi 1): IAGP PMID:20525719
- CLPTM1L (CLPTM1 like): severity, IAGP PMID:21622582
- MMP9 (matrix metallopeptidase 9): EXP from CTD PMID:25106431; IMP PMID:18408070; ISO PMID:19897563 | treatment, IEP PMID:14605041
- CXCR3 (C-X-C motif chemokine receptor 3): IEP PMID:15526056

Genes annotated directly: ISS from MouseDO (8):
PTMA KL MUS81 BLOC1S6 JUN FUT8 SMO FSTL1

Shown not to apply (1):
- EPHX1 : no association, IAGP PMID:10853854

Further genes annotated to more specific terms (1):
- SPINK5 (serine peptidase inhibitor Kazal type 5)
